Organism: Homo sapiens
Source: Human Phenotype Ontology gene annotations

Genes with this phenotype in their diseases (2):
- GPHN (gephyrin): sulfite oxidase deficiency due to molybdenum cofactor deficiency type C (OMIM:615501, 1/1)
- SUCLG1 (succinate-CoA ligase GDP/ADP-forming subunit alpha): mitochondrial DNA depletion syndrome 9 (OMIM:245400)

Phenotype: Hypertaurinemia
An increased amount of taurine in the blood.
Identifier: HP:0500181
Synonyms: Elevated serum taurine levels; Increased circulating taurine levels in the blood
Parent terms: is a Abnormal circulating amino sulfonic acid concentration
